# Syndromic recessive X-linked ichthyosis

Organism: Homo sapiens
Source: Orphanet rare diseases and associated genes

A rare genetic skin disease belonging to the Mendelian Disorders of Cornification (MeDOC) characterized by a generally mild cutaneous desquamation in association with extracutaneous manifestations as part of a syndrome.

Associated genes (1):
- STS (steroid sulfatase): role in the phenotype, PMID:3165728 PMID:10692123 PMID:15888481

Identifier: ORPHA:281090
Parent terms: is a X-linked ichthyosis syndrome
